Gene list: HIV - Human immunodeficiency virus infection_T lymphocyte_GSE6740
Species: Homo sapiens
Database: Harmonizome dataset GEO Signatures of Differentially Expressed Genes for Diseases
Study: GSE6740
Link: http://www.ncbi.nlm.nih.gov/geo/query/acc.cgi?acc=GSE6740
Set type: disease perturbation
Association: gene-disease associations by differential expression of gene following disease perturbation
Measurement: gene expression by microarray

Increased expression (300):
FBXW2, EIF2B1, PIN4, NFATC2IP, RPS27L, GGA3, GBP2, TPP2, HDDC2, CASP1, TSPAN31, ZNF638, MAP3K5, BIN1, YY1AP1, SP140, RUBCN, CTCF, TASOR, IRF9, TBCC, CFLAR, WASHC5, VPS33B, TARDBP,
DARS1, VPS54, FDFT1, RBM25, ACSL5, ATF7IP, WWC3, RBCK1, TNIK, SS18L2, APH1B, TRANK1, ZNF217, RC3H2, OSBPL3, UBE3B, SDC4, CBR4, THOC2, CAPZB, BICDL2, DHRS1, YWHAB, SSB, DNAJB14,
PTPRC, BLVRA, SDF2, C21orf91, HMGN4, PLPBP, ARL6IP5, DDX3Y, USP14, LAX1, ARPC3, STX8, PFKL, GOLGA5, PPA2, COMMD8, HSP90AA1, ESF1, PSMC2, WASHC3, BTN3A3, C5orf15, PPP1R11, KDELR2, SCG5,
ZRSR2, GBP1, RECQL, SYCP1, MRPL19, AATF, RIOK3, H6PD, SP100, CARD8, HSD17B4, NDRG3, NPY2R, SP110, USP48, ALG8, VAMP4, STAG2, STAT1, ARMC8, GRB2, PREP, RFESD, LYPLA1, ZNF212,
SMARCA5, QDPR, IQSEC1, TLR1, NAA35, CTDSP2, IFFO1, CASC3, SH3BP5, SLC46A3, GOLGA4, TNIP1, MRPL48, PPIE, IL1A, HFE, ELOVL5, AHCYL1, CASP7, TCF20, ZNF226, PSMC1, XPO4, ZBTB24, WWP2,
UGP2, RETSAT, CLNS1A, GAPVD1, DNAJC13, KLF6, TUT7, SNAPC5, ITSN2, NUTF2, B4GALT3, TES, ZNF783, TBK1, ACTR2, SRRD, ATP6V1D, ATP5ME, TMEM59, CRYBG1, FAS, OXCT1, DDX21, ECHDC1, COPS6,
CCDC90B, POLG2, CEPT1, UFC1, FANCL, COX6C, APOL1, ATXN10, DNAJA1, DIAPH1, TRIM38, OSBPL8, CALCOCO2, RAD21, IMMT, ZNF271P, SERINC3, PEX13, BUD23, KIF21B, RESF1, PURA, DDT, MRPL52, SIDT1,
HSPA8, S100A6, ATRX, FYN, ADAR, COQ6, TXNDC15, TMPRSS3, ALDH9A1, UBE2D2, CHFR, MAPK6, LRP8, CD53, LPXN, PPDPF, SARS1, MLPH, EBP, KPNB1, CEP350, SEMA3F, RCBTB2, PHKB, SET,
BTN2A1, SUCLG1, MYH9, NDUFV2, CNDP2, TRAK2, FRG1BP, ILRUN, SDAD1, MRPS28, ATP5PF, EIF3I, SPAG1, NAGPA, NCOA6, DENND10, DNAJA3, CNBP, SDHA, CDKN2A, RAN, GPBP1L1, RBM7, DAD1, SRSF7,
ACBD3, GIMAP5, PIGF, AIM2, PDCD11, BRCC3, SYNE2, PRPS2, DHX16, SEC22B, LGALS8, TULP4, ZNF146, TAF15, NKIRAS2, BAX, PNP, SRPK1, SPOUT1, TAX1BP1, GTF2H1, RPIA, WASL, THADA, TRAC,
TBC1D10B, FOXN2, POLD3, ADD1, BPTF, GMEB1, ARL6IP1, LRFN3, LAMP2, SMARCA2, VAPB, C4orf46, MEOX1, ACAT1, FKBP15, MUS81, DDX24, ALOX5AP, LOC440434, DCPS, IFI16, HNRNPC, IGHMBP2, IL15, PSMD14,
SUPT16H, MT1X, LRRC47, VPS8, CHMP2A, AKIRIN1, CALCOCO1, OPTN, SNX1, CLSTN1, DDX39B, KIF3B, SMG7, EIF5B, TRAPPC3, BLOC1S1, PANK2, TINF2, WIPF2, FLII, LYPLA2, SCAMP1, VPS35, PPID, UBE2G2

Decreased expression (300):
TMEM183A PJA1 FOXJ2 SMAD2 PTDSS1 TXNL1 ASB6 TERF2IP PPP6C NLE1 YTHDF1 RBM23 POLR2E KLHDC2 HERC2 ZNF207 QKI KBTBD2 METTL22 RPL35 GPATCH2 STAU1 NUDT3 MRPS30 RAE1
GOSR1 PGK1 ANKRD49 SPCS1 MIOS PSMG2 QRSL1 CPSF4 PRKAB1 SF3A1 AKR7A2 CCND3 SLC41A3 RNF13 SLC25A38 HMGXB4 SERP1 SRP72 EIF1B FOXJ3 FIG4 TMED10 UVRAG TECR LAPTM5
COX7C KCMF1 SUMO3 PRKCQ DUSP11 TSEN34 SMARCA4 RCN2 TRIAP1 MYNN KPNA1 HLA-F PDHX GTF3C3 RAB4A DDAH2 ATP6V0C NDUFB1 TRAPPC8 TRAF6 GTPBP3 CLN6 BCS1L MAPKAPK5-AS1 ATP5F1A
FBXL5 ITGB3BP NONO SLC16A7 RBMX OFD1 SAE1 ABHD4 SEL1L SMPD1 MAGED1 DDX47 AK2 PLEKHM2 NOP14 OAZ2 ARHGEF15 TMEM43 FTL G3BP2 RAB2A AVPI1 SETD3 ZNF16 COPZ1
PKP1 CEACAM3 SEC14L1 SLC35D1 PTBP1 RAD23A HNRNPM NR3C1 TOMM70 LDHA EMC7 ING3 NUP153 C1orf35 SLC71A2 MED21 CTSK TRIM37 SUPT3H HIGD2A TAF7 FEM1B EIF3M SNRPB AKR1B1
H2AZ2 MLH1 BCL6 CEBPG TAF6L HMGCL SLC25A3 TPGS2 HPS6 PPP2CA DMTF1 NGRN RAB33A GTF2E2 MRPS22 UBE3C RAB11A TCEA1 FBXO28 ZNF274 PGD DHX40 ACD SLC25A46 JARID2
PSAP SENP2 CDCA4 BIRC2 UQCRFS1 XPO6 ABL1 CHIC2 RCOR1 RYBP ABI1 RPL28 TGOLN2 GYPC AMIGO2 TMED3 TOMM34 AIP TSN CCNG1 MFAP1 ATP6V0B ABHD6 PHF20 RNPS1
PUF60 ESD ZFAND5 TM9SF1 SMC1A TOMM20 FBL NARS2 MSRA ABHD10 GSS EIF2AK3 LOC100129361 NAMPT TIMM9 COXFA4 VPS53 UTP18 THAP11 SSBP1 GTF3C2 USP13 RPS7 GNPAT COL5A3
NDUFAF4 DUSP22 SEC61G SNU13 LRCH4 GLUD1 BOP1 SAR1A UIMC1 SLC7A4 SIN3B MAPK9 SKP1 PARP4 SUPT5H PRP4K OSGEP FBXO9 CDK17 GRK2 CYTH4 VAV1 SGPL1 ERN1 ZNF552
NISCH HADHA LSG1 RPL15 PRKCSH TRMT61B ARHGAP10 CEP192 ZNF263 PPA1 C6orf47 EIF3L RBBP6 EIF3H PRCP RASA1 RNASEH2B GPN2 CCNT2 PICK1 RAB21 ECD SLC66A2 RANBP2 RPS12
OXSR1 COPB1 ARL2BP COX7A2 CYREN DTX3L MAML1 UBAC1 UBE2E3 PTTG1IP PDE4D DTX2P1-UPK3BP1-PMS2P11 ST13 CPNE1 LSM14A ZNF26 RTF1 XPC VPS41 RSL24D1 GAST KLF11 GADD45GIP1 PHB2 STARD5
POLR2C IFNGR1 UQCRH HADHB ATP5MC3 ZBTB11 RPL10A TPD52 RPS6KC1 SENP3 ZDHHC7 RPS17 PSMD12 CITED1 EFEMP2 TXNL4B AKR7A3 ERF SRD5A1 BNIP2 PPIF KPNA6 ATG4B XBP1 TRIP11
